Organism: Homo sapiens
Source: DSigDB
Evidence: text mining of abstracts

Genes named with it (28):
- ACACA (acetyl-CoA carboxylase alpha): PMID 21183032, 22906631, 24046417, 24223615, 24751362
- ATP8A2 (ATPase phospholipid transporting 8A2): PMID 22917873, 23016716, 22457744, 22623960, 20686180, 23656796
- AURKB (aurora kinase B): PMID 21183032, 22194285, 21118819, 23561698, 21958877, 21294903
- CBL (Cbl proto-oncogene): PMID 24292948, 24613835, 21640707, 21559208, 22140567, 23452520
- CPT1A (carnitine palmitoyltransferase 1A): PMID 24646153, 23430868, 23430868, 22984394, 22984394, 23133378
- DDR2 (discoidin domain receptor tyrosine kinase 2): PMID 21084676, 21084676, 21084676, 20110694, 24603111, 24603111
- DHDDS (dehydrodolichyl diphosphate synthase subunit): PMID 24622893, 23545469, 20356791, 19345525, 24786990, 22735180
- DHFR (dihydrofolate reductase): PMID 24613835, 20925133, 22213272, 21084676, 24603111, 23010431
- FADS1 (fatty acid desaturase 1): PMID 22906631, 23929455, 24375945, 24223615, 22701466, 22701466
- GINS1 (GINS complex subunit 1): PMID 23934245, 24646153, 21918718, 21183032, 22906631, 21893033
- GP6 (glycoprotein VI platelet): PMID 23545469, 20078207, 20078207, 21775646, 22967501, 22967501
- HTT (huntingtin): PMID 21775500, 23077216, 24705354, 24651384, 22155432, 22155432
- INS (insulin): PMID 21213024, 21775646, 21310443, 21618160, 23284747, 21240476
- ISYNA1 (inositol-3-phosphate synthase 1): PMID 23545469, 21775646, 22623960, 22623960, 23407971, 23407971
- LEP (leptin): PMID 24292948, 22030618, 23705823, 25055996, 21549692
- LIPE (lipase E, hormone sensitive type): PMID 21626599, 24221354, 23929455, 23253599, 22266990
- LPL (lipoprotein lipase): PMID 22735180, 22735180, 21775646, 23992224, 23200476, 20836990
- NUCLEOLIN (nucleolin multifunctional protein): PMID 22502604, 24082928, 24082928, 24879602, 20429444, 23588842
- PHETA1 (PH domain containing endocytic trafficking adaptor 1): PMID 23825420, 24014019, 20522803, 24083319, 24083319
- PNPLA3 (patatin like domain 3, 1-acylglycerol-3-phosphate O-acyltransferase): PMID 22030618, 21618160, 23810795, 21549692, 23253599
- PPARA (peroxisome proliferator activated receptor alpha): PMID 24613835, 20500791, 20500791, 20357081, 20522803, 19915805
- PPARG (peroxisome proliferator activated receptor gamma): PMID 21378393, 20357081, 19915805, 21735168, 24173620, 24637783
- PPT1 (palmitoyl-protein thioesterase 1): PMID 19793631, 19793631, 21203506, 22310926, 22368049, 24082928
- SCD (stearoyl-CoA desaturase): PMID 23929455, 22493094, 22094600, 23727646, 21920060
- SREBF1 (sterol regulatory element binding transcription factor 1): PMID 22906631, 22649478, 23122166, 21382166, 22673833, 20124555
- TLR2 (toll like receptor 2): PMID 23795818, 23795818, 22007676, 21899893, 23677476
- ZDHHC13 (zDHHC palmitoyltransferase 13): PMID 20548961, 23077216, 24651384, 22155432, 21636527, 24637783
- ZDHHC17 (zDHHC palmitoyltransferase 17): PMID 24277827, 21775500, 21775500, 24376823, 24376823, 19955568

Compound: hexadecanal
